Organism: Rattus norvegicus
Source: Gene Ontology annotations
Aspect: biological process
Evidence codes: IEA electronic annotation; ISO sequence orthology

Genes annotated directly (6):
- Traf3ip2 (Traf3 interacting protein 2): involved in, IEA; ISO
- Il17a (interleukin 17A): involved in, ISO
- Traf6 (TNF receptor associated factor 6): involved in, ISO
- Map3k7 (mitogen activated protein kinase kinase kinase 7): involved in, IEA; ISO
- Il17rc (interleukin 17 receptor C): involved in, IEA; ISO
- Il17ra (interleukin 17 receptor A): involved in, ISO

GO term: interleukin-17A-mediated signaling pathway
The series of molecular signals initiated by interleukin-17A binding to its receptor on the surface of a target cell, and ending with the regulation of a downstream cellular process, e.g. transcription.
Identifier: GO:0038173
Synonyms: IL-17A-mediated signaling pathway; IL17A signaling pathway; interleukin-17A-mediated signalling pathway
Parent terms: is a cytokine-mediated signaling pathway
